# Porphyria

Organism: Homo sapiens
Source: Enrichr library Rare Diseases AutoRIF Gene Lists
Set type: genes associated with a disease
Resource: https://amp.pharm.mssm.edu/geneshot/

Genes (126):
- CD34 (CD34 molecule)
- HLA-B (major histocompatibility complex, class I, B)
- PCNA (proliferating cell nuclear antigen)
- HLA-H (major histocompatibility complex, class I, H (pseudogene))
- NR1I3 (nuclear receptor subfamily 1 group I member 3)
- DDT (D-dopachrome tautomerase)
- GATA1 (GATA binding protein 1)
- CIC (capicua transcriptional repressor)
- AVP (arginine vasopressin)
- EPO (erythropoietin)
- CYP1A2 (cytochrome P450 family 1 subfamily A member 2)
- TF (transferrin)
- HEYL (hes related family bHLH transcription factor with YRPW motif like)
- UROD (uroporphyrinogen decarboxylase)
- HJV (hemojuvelin BMP co-receptor)
- HMOX1 (heme oxygenase 1)
- PPOX (protoporphyrinogen oxidase)
- BOLL (boule RNA binding protein)
- HPD (4-hydroxyphenylpyruvate dioxygenase)
- TSPO (translocator protein)
- KY (kyphoscoliosis peptidase)
- POR (cytochrome p450 oxidoreductase)
- RAN (RAN, member RAS oncogene family)
- AHR (aryl hydrocarbon receptor)
- H2AX (H2A.X variant histone)
- PGC (progastricsin)
- MBP (myelin basic protein)
- PRKN (parkin RBR E3 ubiquitin protein ligase)
- ATP2C1 (ATPase secretory pathway Ca2+ transporting 1)
- LPO (lactoperoxidase)
- CD2 (CD2 molecule)
- CPO (carboxypeptidase O)
- CYP2D6 (cytochrome P450 family 2 subfamily D member 6 (gene/pseudogene))
- SLC40A1 (solute carrier family 40 member 1)
- MAL (mal, T cell differentiation protein (MAL blood group))
- CRB3 (crumbs cell polarity complex component 3)
- BAD (BCL2 associated agonist of cell death)
- CYP3A4 (cytochrome P450 family 3 subfamily A member 4)
- TERT (telomerase reverse transcriptase)
- HBA1 (hemoglobin subunit alpha 1)
- COIL (coilin)
- POLE (DNA polymerase epsilon, catalytic subunit)
- ADM (adrenomedullin)
- CBS (cystathionine beta-synthase)
- CPOX (coproporphyrinogen oxidase)
- MC1R (melanocortin 1 receptor)
- ALAS2 (5'-aminolevulinate synthase 2)
- HMBS (hydroxymethylbilane synthase)
- GSTT1 (glutathione S-transferase theta 1)
- BCR (BCR activator of RhoGEF and GTPase)
- MGMT (O-6-methylguanine-DNA methyltransferase)
- ITCH (itchy E3 ubiquitin protein ligase)
- FECH (ferrochelatase)
- PIP (prolactin induced protein)
- MMUT (methylmalonyl-CoA mutase)
- C3 (complement C3)
- HP (haptoglobin)
- GNPAT (glyceronephosphate O-acyltransferase)
- C5 (complement C5)
- GPI (glucose-6-phosphate isomerase)
- HCCS (holocytochrome c synthase)
- ALAD (aminolevulinate dehydratase)
- FLVCR1 (FLVCR choline and heme transporter 1)
- DDC (dopa decarboxylase)
- RHO (rhodopsin)
- TG (thyroglobulin)
- G6PD (glucose-6-phosphate dehydrogenase)
- NGF (nerve growth factor)
- AIP (AHR interacting HSP90 co-chaperone)
- HEBP1 (heme binding protein 1)
- CFP (complement factor properdin)
- MAG (myelin associated glycoprotein)
- CYP2A6 (cytochrome P450 family 2 subfamily A member 6)
- HFE (homeostatic iron regulator)
- PPARGC1A (PPARG coactivator 1 alpha)
- C4B (complement C4B (Chido/Rodgers blood group))
- REN (renin)
- SARDH (sarcosine dehydrogenase)
- AFP (alpha fetoprotein)
- CD81 (CD81 molecule)
- F2 (coagulation factor II, thrombin)
- HLA-A (major histocompatibility complex, class I, A)
- HAMP (hepcidin antimicrobial peptide)
- SP1 (Sp1 transcription factor)
- GAN (gigaxonin)
- HEXA (hexosaminidase subunit alpha)
- MARCO (macrophage receptor with collagenous structure)
- POMC (proopiomelanocortin)
- MARS1 (methionyl-tRNA synthetase 1)
- SRD5A2 (steroid 5 alpha-reductase 2)
- ABCB6 (ATP binding cassette subfamily B member 6 (LAN blood group))
- AGA (aspartylglucosaminidase)
- SRI (sorcin)
- TNF (tumor necrosis factor)
- GPT (glutamic--pyruvic transaminase)
- ABO (ABO, alpha 1-3-N-acetylgalactosaminyltransferase and alpha 1-3-galactosyltransferase)
- CYP1A1 (cytochrome P450 family 1 subfamily A member 1)
- BCRP1 (BCR pseudogene 1)
- CYP3A5 (cytochrome P450 family 3 subfamily A member 5)
- ABCG2 (ATP binding cassette subfamily G member 2 (JR blood group))
- CLPX (caseinolytic mitochondrial matrix peptidase chaperone subunit X)
- C2 (complement C2)
- CD4 (CD4 molecule)
- LAT (linker for activation of T cells)
- CYP2C9 (cytochrome P450 family 2 subfamily C member 9)
- KIT (KIT proto-oncogene, receptor tyrosine kinase)
- CARS1 (cysteinyl-tRNA synthetase 1)
- EGFR (epidermal growth factor receptor)
- TFR2 (transferrin receptor 2)
- SLC15A2 (solute carrier family 15 member 2)
- CORT (cortistatin)
- ALAS1 (5'-aminolevulinate synthase 1)
- TYR (tyrosinase)
- UROS (uroporphyrinogen III synthase)
- CYP2E1 (cytochrome P450 family 2 subfamily E member 1)
- SSB (small RNA binding exonuclease protection factor La)
- CA2 (carbonic anhydrase 2)
- AMT (aminomethyltransferase)
- ADA (adenosine deaminase)
- INS (insulin)
- SCD (stearoyl-CoA desaturase)
- CHAD (chondroadherin)
- FAP (fibroblast activation protein alpha)
- KIN (Kin17 DNA and RNA binding protein)
- NFE2L2 (NFE2 like bZIP transcription factor 2)
- CTNS (cystinosin, lysosomal cystine transporter)
